# 16210406-table1

Organism: Homo sapiens
Source: Harmonizome dataset GeneSigDB Published Gene Signatures
Set type: PubMedID
Association: gene-PubMedID associations by PubMedID of publication reporting gene signature
Measurement: association by data aggregation

Genes (77):
- ATP9A (ATPase phospholipid transporting 9A)
- RUVBL2 (RuvB like AAA ATPase 2)
- AKT3 (AKT serine/threonine kinase 3)
- SFXN1 (sideroflexin 1)
- LRP6 (LDL receptor related protein 6)
- MCM5 (minichromosome maintenance complex component 5)
- RAD52 (RAD52 DNA repair protein)
- ATR (ATR checkpoint kinase)
- SERPING1 (serpin family G member 1)
- HLF (HLF transcription factor, PAR bZIP family member)
- MAP7 (microtubule associated protein 7)
- PAWR (pro-apoptotic WT1 regulator)
- MPHOSPH9 (M-phase phosphoprotein 9)
- ADGRA3 (adhesion G protein-coupled receptor A3)
- ADAM28 (ADAM metallopeptidase domain 28)
- AREG (amphiregulin)
- PDE1A (phosphodiesterase 1A)
- ALCAM (activated leukocyte cell adhesion molecule)
- ICA1 (islet cell autoantigen 1)
- CPT1A (carnitine palmitoyltransferase 1A)
- POLD2 (DNA polymerase delta 2, accessory subunit)
- HOXA9 (homeobox A9)
- ANAPC7 (anaphase promoting complex subunit 7)
- SV2A (synaptic vesicle glycoprotein 2A)
- SOCS6 (suppressor of cytokine signaling 6)
- CHML (CHM like Rab escort protein)
- TGFBRAP1 (transforming growth factor beta receptor associated protein 1)
- SLC25A27 (solute carrier family 25 member 27)
- OSBPL1A (oxysterol binding protein like 1A)
- HSPB1 (heat shock protein family B (small) member 1)
- CYTL1 (cytokine like 1)
- SMARCAL1 (SNF2 related chromatin remodeling annealing helicase 1)
- CCNL2 (cyclin L2)
- DDAH1 (dimethylarginine dimethylaminohydrolase 1)
- MIPEP (mitochondrial intermediate peptidase)
- DPYSL3 (dihydropyrimidinase like 3)
- MSH5 (mutS homolog 5)
- SOCS2 (suppressor of cytokine signaling 2)
- SLC16A14 (solute carrier family 16 member 14)
- PLCB4 (phospholipase C beta 4)
- MCM7 (minichromosome maintenance complex component 7)
- NUP93 (nucleoporin 93)
- CRHBP (corticotropin releasing hormone binding protein)
- LDOC1 (LDOC1 regulator of NFKB signaling)
- COL5A1 (collagen type V alpha 1 chain)
- CBX2 (chromobox 2)
- RHOBTB1 (Rho related BTB domain containing 1)
- DST (dystonin)
- GCNT2 (glucosaminyl (N-acetyl) transferase 2 (I blood group))
- CDK6 (cyclin dependent kinase 6)
- RBM14 (RNA binding motif protein 14)
- EMP1 (epithelial membrane protein 1)
- DNMT3A (DNA methyltransferase 3 alpha)
- FLT3 (fms related receptor tyrosine kinase 3)
- PILRB (paired immunoglobin like type 2 receptor beta)
- NSD2 (nuclear receptor binding SET domain protein 2)
- DKC1 (dyskerin pseudouridine synthase 1)
- ITGA9 (integrin subunit alpha 9)
- IGFBP7 (insulin like growth factor binding protein 7)
- KPNB1 (karyopherin subunit beta 1)
- NDN (necdin, MAGE family member)
- TNFRSF21 (TNF receptor superfamily member 21)
- SYTL4 (synaptotagmin like 4)
- LMO2 (LIM domain only 2)
- MAGI1 (membrane associated guanylate kinase, WW and PDZ domain containing 1)
- SMARCA1 (SNF2 related chromatin remodeling ATPase 1)
- TRO (trophinin)
- CBX5 (chromobox 5)
- TCF7L2 (transcription factor 7 like 2)
- PTPRD (protein tyrosine phosphatase receptor type D)
- HOXA10 (homeobox A10)
- TCEA2 (transcription elongation factor A2)
- ITPR1 (inositol 1,4,5-trisphosphate receptor type 1)
- ERG (ETS transcription factor ERG)
- MAP3K4 (mitogen-activated protein kinase kinase kinase 4)
- IGLL1 (immunoglobulin lambda like polypeptide 1)
- SELENOP (selenoprotein P)

Study: PMID:16210406
Link: http://genesigdb.org/genesigdb/signaturedetail.jsp?signatureId=16210406-table1
